Relations of Homo sapiens XPC in curated interaction databases, through Pathway Commons

XPC interacts with ALX3 (IntAct/BioGRID) [PMID 28514442]; ANO7 (BioGRID) [PMID 32176628]; APLF (IntAct/BioGRID) [PMID 26186194, 28514442, 33961781]; APOBEC3C (IntAct/BioGRID) [PMID 28514442, 33961781, 34591642]; ATM (BioGRID) [PMID 19805520, 23422745]; ATR (BioGRID) [PMID 19805520, 23422745]; BANF1 (BioGRID) [PMID 19759913]; BANF2 (BioGRID) [PMID 33961781]; BTG3 (IntAct) [PMID 35914814]; C1orf174 (BioGRID) [PMID 33961781]; C7orf50 (IntAct) [PMID 34591642]; CBX3 (BioGRID) [PMID 34079125]; CBY1 (BioGRID) [PMID 33961781]; CCDC71 (BioGRID) [PMID 34780483]; CCDC86 (IntAct) [PMID 34591642]; CCNH (IntAct) [PMID 10734143]; CDC5L (IntAct) [PMID 34591642]; CDC7 (BioGRID) [PMID 35271311]; CDK7 (BioGRID) [PMID 35271311]; CENPA (BioGRID) [PMID 34079125]; CETN1 (IntAct/BioGRID) [PMID 28514442, 33961781]; CETN2 (IntAct/BioGRID/HPRD) [PMID 11279143, 17154534, 21962512, 22939629, 26638075, 27880911 and 7 more]; CETN3 (IntAct/BioGRID) [PMID 28514442, 30251372, 33961781, 34591612, 34591642]; CHAF1A (IntAct/BioGRID) [PMID 19059499, 19279666]; CHD1L (IntAct/BioGRID) [PMID 28514442, 33961781].
XPC interacts with CHRAC1 (BioGRID) [PMID 22939629]; CLSPN (BioGRID) [PMID 17196446]; COIL (BioGRID) [PMID 34079125]; COX8A (BioGRID) [PMID 34079125]; CSNK2A2 (IntAct/BioGRID) [PMID 26186194, 28514442]; CSNK2B (BioGRID) [PMID 33961781, 35271311]; DBNL (BioGRID) [PMID 35831314]; DDB1 (DIP/BioGRID) [PMID 15882621, 17196446, 22039351]; DDB2 (BIND/IntAct/DIP/BioGRID) [PMID 15882621, 22039351, 23319653, 27203177, 28760956, 29604309]; DDX18 (IntAct) [PMID 34591642]; DDX21 (IntAct) [PMID 34591642]; DDX23 (BioGRID) [PMID 34079125]; DDX24 (IntAct) [PMID 34591642]; DDX27 (IntAct) [PMID 34591642]; DKC1 (IntAct) [PMID 34591642]; DOT1L (BioGRID) [PMID 35850772]; EBNA1BP2 (IntAct) [PMID 34591642]; EMC2 (IntAct/BioGRID) [PMID 26496610]; EMX2 (BioGRID) [PMID 33961781]; ERCC3 (IntAct/DIP/BioGRID/HPRD) [PMID 10734143, 26278177, 34591642]; ERCC4 (IntAct) [PMID 19279666]; ESR1 (IntAct/BioGRID) [PMID 31527615]; ESR2 (BioGRID) [PMID 29509190]; FXR1 (IntAct) [PMID 34591642]; GTF2H1 (IntAct/DIP/BioGRID/HPRD) [PMID 10734143, 11259578, 26278177, 34591642].
XPC interacts with H2AB2 (BioGRID) [PMID 33961781]; H2AB3 (BioGRID) [PMID 33961781]; H2AC11 (IntAct/BioGRID) [PMID 28514442, 33961781]; H2AC13 (IntAct/BioGRID) [PMID 28514442, 33961781]; H2AC15 (IntAct/BioGRID) [PMID 28514442, 33961781]; H2AC16 (IntAct/BioGRID) [PMID 28514442, 33961781]; H2AC17 (IntAct/BioGRID) [PMID 28514442, 33961781]; H2AC18 (BioGRID) [PMID 33961781]; H2AC19 (BioGRID) [PMID 33961781]; H2AC20 (BioGRID) [PMID 33961781]; H2AC21 (IntAct/BioGRID) [PMID 28514442]; H2AC4 (BioGRID) [PMID 27248496, 33961781]; H2AC8 (BioGRID) [PMID 27248496, 33961781]; H2AX (IntAct/BioGRID) [PMID 19805520, 28242625, 28514442, 33961781]; H2AZ1 (IntAct/BioGRID) [PMID 24463511, 33961781]; H2BC1 (IntAct/BioGRID) [PMID 26186194, 28514442, 33961781]; H2BC10 (IntAct/BioGRID) [PMID 25281560, 33961781]; H2BC17 (IntAct/BioGRID) [PMID 28514442, 33961781]; H2BC21 (BioGRID) [PMID 35271311]; H2BC26 (BioGRID) [PMID 33961781]; H2BC3 (BioGRID) [PMID 27248496]; H2BC4 (IntAct/BioGRID) [PMID 25281560, 33961781]; H2BC5 (IntAct/BioGRID) [PMID 28514442, 33961781]; H2BC6 (IntAct/BioGRID) [PMID 25281560, 33961781]; H2BC7 (IntAct/BioGRID) [PMID 25281560, 33961781].
XPC interacts with H2BC8 (IntAct/BioGRID) [PMID 25281560, 33961781]; H2BW1 (BioGRID) [PMID 33961781]; H3-3A (BioGRID) [PMID 33961781, 36089195]; H3-3B (BioGRID) [PMID 33961781, 36089195]; H3C1 (IntAct/BioGRID) [PMID 25281560, 28514442, 33961781, 36089195]; H3C10 (IntAct/BioGRID) [PMID 25281560, 28514442, 33961781, 36089195]; H3C11 (IntAct/BioGRID) [PMID 25281560, 28514442, 33961781, 36089195]; H3C12 (IntAct/BioGRID) [PMID 25281560, 28514442, 33961781, 36089195]; H3C2 (IntAct/BioGRID) [PMID 25281560, 28514442, 33961781, 36089195]; H3C3 (IntAct/BioGRID) [PMID 25281560, 28514442, 33961781, 36089195]; H3C4 (IntAct/BioGRID) [PMID 25281560, 28514442, 33961781, 36089195]; H3C6 (IntAct/BioGRID) [PMID 25281560, 28514442, 33961781, 36089195]; H3C7 (IntAct/BioGRID) [PMID 25281560, 28514442, 33961781, 36089195]; H3C8 (IntAct/BioGRID) [PMID 25281560, 28514442, 33961781, 36089195]; H4C1 (IntAct/BioGRID) [PMID 27248496, 28514442, 30804502, 33961781]; H4C11 (IntAct/BioGRID) [PMID 27248496, 28514442, 30804502, 33961781]; H4C12 (IntAct/BioGRID) [PMID 27248496, 28514442, 30804502, 33961781]; H4C13 (IntAct/BioGRID) [PMID 27248496, 28514442, 30804502, 33961781]; H4C14 (IntAct/BioGRID) [PMID 27248496, 28514442, 30804502, 33961781]; H4C15 (IntAct/BioGRID) [PMID 27248496, 28514442, 30804502, 33961781]; H4C16 (IntAct/BioGRID) [PMID 27248496, 28514442, 30804502, 33961781]; H4C2 (IntAct/BioGRID) [PMID 27248496, 28514442, 30804502, 33961781]; H4C3 (IntAct/BioGRID) [PMID 27248496, 28514442, 30804502, 33961781]; H4C4 (IntAct/BioGRID) [PMID 27248496, 28514442, 30804502, 33961781]; H4C5 (IntAct/BioGRID) [PMID 27248496, 28514442, 30804502, 33961781].
XPC interacts with H4C6 (IntAct/BioGRID) [PMID 27248496, 28514442, 30804502, 33961781]; H4C8 (IntAct/BioGRID) [PMID 27248496, 28514442, 30804502, 33961781]; H4C9 (IntAct/BioGRID) [PMID 27248496, 28514442, 30804502, 33961781]; HDLBP (BioGRID) [PMID 36244648]; HELZ2 (IntAct) [PMID 34591642]; HMGA1 (BioGRID) [PMID 33961781]; HMGA2 (BioGRID) [PMID 33961781]; HMGB1 (BioGRID) [PMID 19446504]; HMGN1 (BioGRID) [PMID 33961781]; HMGN4 (BioGRID) [PMID 33961781]; HMGN5 (BioGRID) [PMID 35271311]; HNF1A (BIND) [PMID 14988562]; HNF4A (BIND) [PMID 14988562]; HP1BP3 (IntAct) [PMID 34591642]; HSP90B1 (BioGRID) [PMID 35831314]; IMPDH2 (IntAct/BioGRID) [PMID 34591612]; KIF14 (BioGRID) [PMID 31586073]; LARP7 (IntAct/BioGRID) [PMID 34591612]; LSM3 (BIND/IntAct/BioGRID/HPRD) [PMID 15231747]; MACROD1 (IntAct/BioGRID) [PMID 28514442, 33961781]; MACROH2A1 (IntAct/BioGRID) [PMID 28514442, 33961781, 34591642]; MACROH2A2 (IntAct/BioGRID) [PMID 28514442, 33961781]; MARK3 (IntAct) [PMID 34591642]; MDM2 (BioGRID) [PMID 24258024]; MECP2 (BioGRID) [PMID 22939629].
XPC interacts with MEN1 (BioGRID) [PMID 23508102, 35850772]; MKI67 (IntAct/BioGRID) [PMID 26949251]; MRPS33 (IntAct/BioGRID) [PMID 30021884]; MRTO4 (IntAct) [PMID 34591642]; MTF1 (BioGRID) [PMID 28416769]; MYC (BioGRID) [PMID 29467282]; MYH10 (BioGRID) [PMID 35831314]; NAA40 (IntAct/BioGRID) [PMID 28514442, 33961781]; NAT10 (IntAct) [PMID 34591642]; NEIL1 (BioGRID) [PMID 33961781]; NIP7 (IntAct) [PMID 34591642]; NOP2 (IntAct) [PMID 34591642]; NOP56 (IntAct) [PMID 34591642]; NOP58 (IntAct) [PMID 34591642]; NPM1 (IntAct/BioGRID) [PMID 26496610]; NR3C1 (BioGRID) [PMID 31182584]; NRF1 (BioGRID) [PMID 35831314]; NUMA1 (IntAct) [PMID 34591642]; NUP43 (BioGRID) [PMID 37689310]; OCIAD1 (IntAct/BioGRID) [PMID 30021884]; OGG1 (IntAct/HPRD) [PMID 16957781]; PARP1 (IntAct/BioGRID) [PMID 28514442, 28760956, 33961781, 34079125, 34591612, 35271311]; PARP2 (IntAct/BioGRID) [PMID 28514442, 33961781]; PCNA (IntAct) [PMID 19279666]; PDCD11 (IntAct) [PMID 34591642].
XPC interacts with PHF23 (BioGRID) [PMID 35831314]; PHF8 (IntAct/BioGRID) [PMID 26496610]; POLB (IntAct/BioGRID) [PMID 26186194, 28514442, 33961781]; POLR1E (BioGRID) [PMID 34079125]; POLR1G (BioGRID) [PMID 34079125]; POP1 (IntAct) [PMID 34591642]; POU5F1 (BioGRID) [PMID 21962512, 26687479]; PPAN (IntAct) [PMID 34591642]; PSMC5 (IntAct/BioGRID) [PMID 17693435]; PSMD4 (BioGRID) [PMID 25118285]; PTBP3 (IntAct) [PMID 22575643]; PTEN (BioGRID) [PMID 30631154]; RAD18 (BioGRID) [PMID 31076518]; RAD23A (IntAct/BioGRID/HPRD) [PMID 9164480, 9372924, 24258024, 33961781, 34591612, 34591642]; RAD23B (IntAct/BioGRID/HPRD) [PMID 9164480, 9372923, 9372924, 9734359, 10488153, 10873465 and 13 more]; RAF1 (BioGRID) [PMID 36244648]; RARA (BioGRID) [PMID 26496610]; RBM28 (IntAct) [PMID 34591642]; RFC1 (IntAct) [PMID 34591642]; RNF111 (BioGRID) [PMID 23751493]; RNF146 (IntAct/BioGRID) [PMID 26186194, 28514442, 33961781]; RNF4 (BioGRID) [PMID 29180619]; RNPS1 (BioGRID) [PMID 33961781]; RPA1 (BioGRID) [PMID 15914671, 24981860]; RPA2 (IntAct/BioGRID) [PMID 24981860, 26186194, 28514442, 33961781].
XPC interacts with RPA3 (IntAct/BioGRID) [PMID 24981860]; RPA4 (IntAct/BioGRID) [PMID 26186194, 28514442, 33961781]; RPL10A (IntAct) [PMID 34591642]; RPL13 (IntAct) [PMID 34591642]; RPL13A (IntAct) [PMID 34591642]; RPL14 (IntAct) [PMID 34591642]; RPL18A (IntAct) [PMID 34591642]; RPL21 (IntAct) [PMID 34591642]; RPL26 (IntAct) [PMID 34591642]; RPL27 (IntAct) [PMID 34591642]; RPL28 (IntAct) [PMID 34591642]; RPL3 (IntAct) [PMID 34591642]; RPL34 (IntAct) [PMID 34591642]; RPL35A (IntAct) [PMID 34591642]; RPL36 (IntAct) [PMID 34591642]; RPL5 (IntAct) [PMID 34591642]; RPL7 (IntAct) [PMID 34591642]; RPL7A (IntAct) [PMID 34591642]; RPL8 (IntAct) [PMID 34591642]; RPLP0 (IntAct) [PMID 34591642]; RPS6 (IntAct) [PMID 34591642]; RRP9 (IntAct/BioGRID) [PMID 34591612]; RSL1D1 (IntAct) [PMID 34591642]; SDC2 (IntAct/BioGRID) [PMID 28514442, 33961781]; SIRT6 (BioGRID) [PMID 26186194, 33961781].
XPC interacts with SMAD1 (IntAct/BioGRID/HPRD) [PMID 15231748]; SMARCA4 (BioGRID) [PMID 19740755]; SMARCA5 (IntAct) [PMID 34591642]; SMARCB1 (BioGRID) [PMID 19805520]; SMC3 (BioGRID) [PMID 35831314]; SNRNP40 (BioGRID) [PMID 37689310]; SNRNP70 (IntAct) [PMID 34591642]; SPATS2L (IntAct) [PMID 34591642]; SPIN2B (IntAct/BioGRID) [PMID 26186194, 28514442, 33961781]; SRP19 (IntAct/BioGRID) [PMID 34591612]; SRP72 (IntAct) [PMID 34591642]; SSRP1 (IntAct/BioGRID) [PMID 28514442, 33961781, 35271311]; STAU1 (IntAct/BioGRID) [PMID 34591642, 36232890]; SUPT16H (IntAct/BioGRID) [PMID 28514442, 33961781, 34591642]; TBL2 (IntAct) [PMID 34591642]; TDG (BioGRID) [PMID 12505994]; TIPARP (BioGRID) [PMID 35439318]; TOP1 (IntAct) [PMID 34591642]; TOP2A (IntAct) [PMID 34591642]; TOP2B (BioGRID) [PMID 22939629]; TP53 (BioGRID) [PMID 24258024]; TRIM24 (BioGRID) [PMID 31753913]; TRIM67 (BioGRID) [PMID 36215168]; TSEN2 (IntAct/BioGRID) [PMID 28514442]; TSR1 (IntAct) [PMID 34591642].
XPC interacts with TUT7 (BioGRID) [PMID 22939629]; UBC (BioGRID) [PMID 17550899]; UBE4B (BioGRID) [PMID 19889839]; USO1 (BioGRID) [PMID 35831314]; USP11 (BioGRID) [PMID 22939629]; USP15 (BioGRID) [PMID 35831314]; USP22 (BioGRID) [PMID 31740444]; USP7 (BioGRID) [PMID 25118285, 31775559]; VTA1 (BioGRID) [PMID 35831314]; WDR76 (IntAct/BioGRID) [PMID 27248496, 28514442, 31353912]; WRAP53 (BioGRID) [PMID 22939629]; XPA (BioGRID) [PMID 12486030, 17154534]; XRCC5 (IntAct/BioGRID) [PMID 34591612]; XRCC6 (IntAct/BioGRID) [PMID 28514442, 33961781, 34591612]; YBX3 (IntAct) [PMID 34591642]; ZC3H3 (BioGRID) [PMID 33961781]; ZNF330 (BioGRID) [PMID 34079125]; ZNF428 (IntAct/BioGRID) [PMID 28514442]; ZNF512B (IntAct/BioGRID) [PMID 15231748]; ZRANB1 (BioGRID) [PMID 35944360].
XPC is in a complex with CETN2 (IntAct) [PMID 14681455, 16627479, 21962512, 33184426, 34731255]; RAD23A (IntAct) [PMID 14681455, 16627479, 21962512, 33184426, 34731255]; RAD23B (IntAct) [PMID 14681455, 16627479, 21962512, 33184426, 34731255].